Organism: Caenorhabditis elegans
Source: ChIP-Atlas target genes
Method: ChIP-seq peaks within 1 kb of the transcription start site, averaged over public experiments; at most 1,000 genes are listed

Genes ranked by mean peak score (1000):
frm-5.2, C26H9A.3, C55C3.8, ska-3, rps-12, Y80D4G.2, K11H12.8, rpl-35, thoc-7, C53C11.4, Y57G11C.8, trf-2, gsox-1, ZK1053.2, eelo-2, set-16, drr-2, ego-2, Y53H1C.3, cdc-48.1, egg-5, iff-2, F54C9.14, clec-9, cyc-2.1,
Y62E10A.3, rpl-31, puf-9, atat-2, cmtr-1, epg-9, rpl-15, K11H12.1, ZK1248.17, H41C03.3, ins-39, rpl-12, lin-54, unc-82, rpl-18A, Y17G9B.5, fbxb-58, tasp-1, rnf-113, K01G5.10, T27A8.7, rpl-3, sec-61.G, F32D8.13, Y54B9A.1,
F28H1.5, spcs-3, K12H4.5, K12H4.3, rps-19, hsr-9, ekl-4, rps-3A, ifet-1, cox-5A, rpl-7A, rps-20, F39E9.14, unc-119, Y39B6A.43, gpap-1, scpr-1, zen-4, pck-2, T25D1.3, set-21, rpl-37A, bop-1, F32D8.7, mog-4,
ntl-11, Y53F4B.7, ZC262.7, snt-5, T04B8.1, rps-28, Y41D4B.4, lin-9, cnk-1, ins-13, K12H4.6, C34C12.8, col-52, rfc-4, eef-1A.1, efl-1, serp-1.1, Y73F8A.14, T02E1.2, mgrn-1, C07H6.9, sap-140, fbxa-90, wrt-5, ttc-7,
tim-1, Y75B8A.23, ostb-1, fbxl-2, K07C5.3, K07C5.13, W09C5.12, Y53F4B.26, his-37, C50F4.6, cgh-1, cbp-1, imb-3, prx-1, klp-13, pacl-1, Y54F10BM.9, atg-3, M70.1, srh-104, hsp-60, rpl-11.2, tba-2, ZC262.4, C47B2.2,
tra-3, dld-1, nspg-9, tbc-14, smr-1, vamp-8, larp-1, wip-1, tag-340, nhl-2, Y22D7AL.10, ndk-1, elks-1, fbxa-75, B0511.11, vig-1, nhr-247, cert-1, mec-6, wwp-1, mex-1, clc-23, rab-18, par-2, kbp-4,
pcn-1, rab-7, W03C9.5, H05C05.2, ztf-7, C06A1.6, ges-1, fust-1, T26A8.4, pdtf-1, Y41E3.13, nrde-2, atad-3, rps-15, F36A2.9, tba-7, K08F11.1, rpl-22, ify-1, clec-126, vps-39, ddp-1, Y73F8A.26, ufbp-1, sre-47,
nhr-80, cct-8, Y55F3AR.2, F59A6.11, nra-2, lin-53, AH10.2, lin-15B, icd-2, kin-19, rps-15A, polh-1, lin-17, K08D8.1, mig-5, cct-1, sec-61.B, K08D8.6, F16G10.9, pqn-51, K11D12.14, jtr-1, Y77E11A.7, sre-40, R148.5,
cdh-1, srx-93, eef-1G, ctf-4, Y116F11A.3, nhr-87, nhr-146, Y55F3AM.9, hsp-3, F54D12.9, C15H9.5, mcrs-1, atp-1, eef-2, clsp-1, cpsf-1, Y56A3A.33, F57A10.2, B0205.9, trap-3, bag-1, eif-3.C, nhr-163, hrpu-1, test-1,
rsp-2, rsp-1, Y73F8A.15, H10E21.1, top-2, npp-3, pqn-59, F36A2.7, rps-23, nlp-4, F59C6.18, R11A5.6, C06H5.14, hex-3, fbxb-85, tmie-1, C04A11.5, Y43F8C.11, tomm-20, Y105C5A.1272, Y105C5A.1268, spd-5, npp-6, mrps-7, Y57G11C.3,
cox-6B, nduc-2, Y71H2AM.20, ppm-1.A, dpm-3, C24H12.4, F53A3.7, vha-8, C17H12.2, atp-3, F27C1.2, unc-85, rilp-1, smi-1, rbd-1, T23F6.3, hpr-17, F32A11.1, W01A11.1, F44E7.4, pcyt-2.1, eel-1, fipr-17, Y48A6B.3, sco-1,
C01F1.6, lam-1, W03F8.4, R148.7, Y105E8A.14, F33H12.1, lin-36, ccar-1, ntl-2.1, mfsd-13.1, imb-1, josd-1, lin-13, dnsn-1, tba-1, cox-5B, egl-30, C53H9.4, sre-21, snx-13, rpl-5, col-38, nhr-241, ints-8, Y49F6C.6,
Y48G1C.8, F17E5.2, nep-18, atg-9, Y57G11C.22, popl-4, F44E5.4, citk-1, klc-1, F13G3.10, haf-3, Y53F4B.11, mrpl-28, rps-16, mut-15, lgc-26, fib-1, attf-2, F09G2.2, chmp-7, rpb-11, Y51B9A.5, W01G7.4, mrps-28, malt-1,
ceh-38, hmg-20, Y87G2A.18, Y87G2A.1, pabp-2, marc-3, vps-72, C17E4.11, M03C11.3, Y54G11A.2, gst-27, gst-26, gmpr-1, mek-5, F55C5.17, C37A2.8, crt-1, simr-1, C06A5.3, rpl-13A, lias-1, glr-6, zfp-3, E01B7.2, C06H5.8,
vps-4, ipla-6, mig-38, F40F11.3, nhx-8, prp-40, egas-1, mai-2, B0546.4, rsp-4, ndx-6, sec-15, hrpa-1, C28G1.2, mif-4, trm-2A, nhr-49, rps-10, fdx-2, tmem-39, nhl-3, syf-2, klp-6, abcf-2, T27E9.2,
K04G7.1, let-70, atg-7, srv-11, set-26, glb-31, tsr-2, rpl-23, Y53G8B.1, rpl-41.2, rpl-41.1, gnrr-1, Y53F4B.9, spe-15, F54D12.7, gstk-1, ZK1307.1, asb-2, rpl-10a, M02F4.2, mcu-1, pdi-3, Y1A5A.1, K11D2.4, B0284.3,
srh-128, nhr-48, sld-2, larp-5, F48A11.4, T08D2.6, ZK1240.8, ZK1240.1, rpl-9, lpd-7, F08G2.5, sqd-1, phm-2, wago-4, F58G1.2, lgg-2, rpl-6, C14A11.9, jmjd-2, saeg-1, prp-19, emb-1, K10D2.5, atp-2, Y94H6A.3,
gtnt-33, C34E10.12, C34E10.10, pigw-1, Y4C6A.3, F01G4.6, C14B9.3, rpl-35A, farl-11, mrck-1, vps-37, maa-1, Y51A2D.13, T13C5.6, C14F11.7, mif-3, rpa-2, vps-32.1, ZC506.1, Y39B6A.3, vha-1, sqv-3, hat-1, czw-1, F20D12.12,
Y71F9AL.9, icd-1, C56C10.7, Y119C1B.10, D1007.15, hxk-3, drap-1, Y25C1A.8, fbxb-100, snf-6, agt-2, mtg-1, F09E5.3, Y71A12B.12, Y39B6A.5, lido-7, K08D12.3, swsn-3, wapl-1, htz-1, Y18D10A.4, pola-1, lin-7, Y54G11A.17, elof-1,
R11.4, gldi-8, lin-23, panl-3, W02D3.4, W02D3.13, sly-1, sip-1, gpa-9, gpa-8, pafo-1, abt-2, fau-1, rpl-39, C26F1.3, xbx-4, F55G7.1, C23H5.8, Y43F8B.1, ser-4, fdgt-1, F02E9.5, rps-24, dot-1.1, atx-2,
ecps-1, sec-3, dpy-23, ppm-2, F07H5.13, cpz-1, haf-9, pkhm-2, T28B8.1, rme-4, eef-1A.2, srz-32, gmps-1, cap-2, cpt-2, C08F8.9, dnj-9, cye-1, rpl-14, idpc-1, C09E9.1, clu-1, plrg-1, ndab-2, mrpl-37,
lin-38, gex-3, smu-1, spc-1, dnj-11, F38A5.2, figl-1, C47E8.4, C47E8.11, mans-1, lig-4, akap-17A, clk-2, C07H6.2, set-25, pqn-21, T22H2.4, pes-4, T10B5.3, C06B3.7, C06B3.6, cnc-7, F13H8.2, bet-2, Y47D3A.1,
Y62H9A.7, pfd-1, wht-3, kcnl-1, har-1, tre-1, dad-1, rps-27, mrpl-15, picd-1, wee-1.3, fbxa-77, fbxa-76, Y53C12A.6, Y53C12A.11, taf-12, glit-1, dnj-14, brc-1, trap-2, ile-2, F43C11.6, mak-2, swp-1, rps-13,
mdt-19, apb-1, snr-4, ikke-1, hsp-90, R107.2, strm-1, rsl-24D1, cept-2, Y51A2D.8, spex-2, F36D1.12, sym-4, rml-4, npp-20, Y59A8B.24, vdac-1, R05G6.5, F40E3.3, sri-5, rcat-1, cbs-2, his-72, gcn-1, ari-1.4,
sma-4, R12B2.7, wdr-23, osgn-1, F19B10.1, clec-223, F47D12.9, crh-1, C18D11.3, cisd-3.2, spas-1, rpl-28, mrpl-49, zfyv-19, ivph-3, npp-8, Y8A9A.2, sec-24.1, mdt-26, ift-43, fut-3, supr-1, mdt-6, dnj-28, Y57E12AL.6,
Y57E12AL.1, rbc-2, mrpl-55, ndua-8, Y54F10AM.15, ttm-5, Y53F4A.2, sac-2, rpl-7, rab-11.1, Y47H9C.12, nfx-1, Y37D8A.4, miz-1, enri-1, epn-1, eef-1B.1, aco-2, F54F11.1, R107.5, H14E04.2, vps-22, C27F2.9, mrg-1, dmd-3,
Y53G8AM.8, Y105C5B.19, snr-6, Y49E10.16, hsp-1, epg-7, F02E11.7, mans-3, K09B11.4, mes-2, rbm-12, lnkn-1, famh-136, klp-18, hst-2, cogc-2, T01A4.9, F37F2.2, prel-3, orc-5, gar-2, cyb-1, edc-4, set-4, hrpu-2,
Y106G6D.5, misc-1, B0432.10, Y54G11A.9, Y62F5A.12, Y77E11A.12, his-68, his-67, alg-5, mpk-2, nduf-11, npp-18, lgc-46, usp-4, ubq-2, pdhk-2, frg-1, ZK1010.2, T07A9.14, vha-12, adss-1, T24D8.6, prp-8, phb-2, bath-42,
F55A11.6, Y49F6B.19, Y55F3AM.11, uaf-2, itsn-1, sor-3, arp-1, algn-5, akt-2, Y61A9LA.3, ima-2, Y61B8B.3, din-1, Y57G11C.5, Y43F8B.2, spat-2, sec-16A.1, mecr-2, Y41D4A.4, ZC204.13, C17H11.4, phb-1, lgg-1, cls-2, zyg-11,
F02C12.3, tub-2, Y71G12A.5, zip-1, par-6, ddx-35, rsr-1, M162.15, nucb-1, lbp-9, Y38E10A.22, F09E5.8, F33H2.3, his-24, pfd-6, hel-1, acs-19, C26D10.4, rps-27A, tag-65, hut-1, ccz-1, srd-50, mep-1, nfki-1,
slrp-1, oac-1, lin-59, Y41E3.8, F54F12.2, natc-1, dnj-22, pqn-70, F45H10.5, sti-1, rpb-3, pas-4, H04D03.6, dbt-1, kin-29, kle-2, C29E4.12, F36D1.9, gtsf-1, fbxl-4, M04B2.4, F47G4.4, xrep-4, cey-2, hmg-1.2,
chd-7, Y39E4B.6, Y116F11B.8, H06I04.6, fkb-6, F31D4.2, mlc-7, C04A2.15, cdk-7, rpsa-1, rbg-3, B0393.8, rpl-36A, nuo-1, C09H10.4, gtbp-1, glt-3, Y48C3A.20, K08F4.3, Y53G8AL.4, vrp-1, Y54G2A.28, jhdm-1, nbet-1, Y59E9AL.36,
F46H5.2, rps-4, Y43B11AR.3, vha-11, col-2, spcs-2, rgs-8.2, Y53G8AM.4, npp-14, cel-1, bath-40, Y39G8B.5, F54F2.6, C24H11.2, C24H11.1, tbca-1, cfim-2, C55A6.7, C55A6.11, enee-1, slr-2, eif-3.J, Y54G11A.3, thum-1, pbs-1,
Y45G5AM.9, ari-1.1, lin-46, Y41D4A.6, R186.8, R186.3, rpl-23A.2, C34B7.1, rsp-6, rps-17, C08E8.10, pde-12, mdh-2, F20H11.4, fbxo-11.2, nhr-255, best-8, lin-8, lido-13, K12H6.12, rpl-29, B0513.4, scpl-3, Y39G8B.2, pcaf-1,
exos-3, rde-2, gln-3, pinn-1, Y55B1AR.2, col-181, snpc-3.4, rpt-2, dlc-1, aps-1, pole-3, F26F2.7, Y48G10A.2, wdr-46, twk-5, lelo-2, gpb-1, K02D10.8, nbs-1, daf-14, smgl-2, Y37E11AM.2, sdha-1, pqn-80, F58B6.1,
fzr-1, aipl-1, C54E10.6, math-1, bath-24, adr-1, Y73F8A.12, unc-76, rplp-1, rpl-27A, tif-1A, C30G4.4, nhr-47, dnj-19, trap-1, rpn-3, hsp-110, hmgs-1, eif-3.B, F33H2.8, F25B4.4, arl-5, sms-5, ndua-7, T24B8.7,
tag-281, tag-280, cup-14, pig-1, hsp-12.3, F38E11.9, algn-7, rae-1, pir-2, F45H10.2, mob-2, R06C1.4, rbm-39, C04C11.25, zip-2, ceh-39, aak-2, T26C11.9, F16B12.6, spin-4, rsp-3, ztf-9, ahsa-1, C01G10.7, sre-23,
sms-3, rpl-13, sas-5, piit-1, xpo-1, uvs-1, jip-1, mbf-1, nse-4, eif-3.E, B0511.17, npp-12, T23H2.3, D2096.7, wshc-2, ZK355.8, ZK355.2, Y22D7AL.4, ndc-80, Y55D5A.4, pdl-1, F10E7.2, T04D3.8, hyls-1, hpo-9,
C27C12.4, C27C12.1, nhr-41, vha-15, W04C9.6, chst-1, K09E3.2, C41C4.9, F54D10.5, fbxa-83, nurf-1, lec-12, dpy-1, best-11, immp-2, tos-1, aat-3, ccep-135, eif-3.I, clpp-1, ZK909.3, let-630, imp-2, hcp-6, enpl-1,
gvd-1, lep-2, ppat-1, nep-11, san-1, atgl-1, ZC328.5, Y105C5A.1, fbp-1, etfb-1, rbm-3.2, rbm-3.1, nsph-1.2, C07D8.5, F26H9.5, Y57G11C.1130, W08E3.4, bckd-1A, tmed-10, Y53G8AR.8, nra-3, tat-1, unc-108, srh-246, W05H12.4

Factor: hpl-2 (Chromobox protein homolog hpl-2)
